tlp-1 (Zinc finger protein tlp-1)
Caenorhabditis elegans, TransmiR v3, ChIP-seq

Level 1: binding at a predicted promoter (1):
- cel-mir-249
